# FOXO1 (forkhead box O1)

Organism: Homo sapiens
Source: ChEA3, ARCHS4 co-expression library
Content: the 300 genes whose expression follows the factor's most closely across public RNA-seq samples

Co-expressed genes (300):
TGFB3, PLAGL2, TRAJ53, ETS1, ZNF575, RCAN3, HECA, FOXN3, PIK3IP1, TGFBR2, PDE3B, CCDC69, LNPEP, TPT1, CARD11, ELK4, ACACB, WIPF1, FZD4, IKZF1, GSPT1, CFL1, CRIPTO, JADE2, CYLD,
CD28, KDM7A, UTRN, MBNL1, PLEKHA2, AFF1, IL6ST, UGP2, RLIMP1, BCL2, ABLIM1, SYNE3, EEIG1, CDC42SE2, PCMTD1, APOL6, GVINP1, L1TD1, PLA2G12AP2, STAT5B, TRAV38-2DV8, TERF1, GIMAP8, MAP3K1, JADE1,
JPT1, ABCA6, TACC1, FCMR, ATM, KAT6A, TBC1D4, SETP15, TCF7, STK4, YPEL2, MDFIC, ZBTB44, AKAP13, MAN1A1, TNS1, RPS26P4, RBL2, AP1S1, SSH2, VRTN, JMJD1C, ECM2, ITK, RUVBL2,
EFCAB14, AKNA, KLF9, GIMAP6, FLI1, KLF13, SEMA4D, DOCK11, ELF1, ERAP1, CYTIP, INO80D, SLFN5, EIF4E3, SMAD4, ADH1B, PRDM2, SCARA5, TXNIP, USP44, FKBP5, EDEM1, IL4R, RASGRP2, PALMD,
PODXL2, IGHV5-78, RAB43, BACH2, TUBA1A, LDLRAP1, ZHX2, FAM107B, PCYT1A, AOC3, SH3D19, GPD1, SORBS1, PHC1, PECAM1, ZFP42, IL7R, PPP1R3B, MIER1, MAP3K2, AP2S1, CREBRF, CCDC88C, ATP11B, SKIL,
HIPK3, NLRC5, PLSCR4, USO1, PRG4, PTBP3, PPP1R16B, SMARCA2, BTN3A1, SLC30A8, PIK3R1, KIAA0040, SNRK, SUN2, RORA, PTPRC, MGAT4A, LPP, AQP7, CNOT6L, CNMD, VPS13D, PIK3CA, HERC1, APELA,
ATXN1L, TRANK1, RTL8C, TAB2, LEF1, NLRC3, FCRL1, NFATC2, RASGRP1, KLF2, GPAM, FBXL3, SETX, PLIN1, PCGF5, LSM4, MMRN2, DENND11, STAT3, ARHGEF3, SOS2, DOCK8, CD247, JARID2, SNED1,
ADIPOQ, CLTA, ANGPTL1, MARF1, TUBA1B, PBXIP1, RPL3, ADD3, ARFGEF1, USF3, BCR, DRAP1, PRKX, CD79B, CYC1, SIRT1, GPBP1L1, HIVEP2, CYTH1, RASSF3, DNMT3B, PPTC7, PCNX1, PDK4, FGD5,
POLR3G, CHCHD2, PSMC3, RBM38, DYRK1A, RHOH, MASP2, TYMS, BCL6B, CTDSP2, ZC3HAV1, ZDHHC2, EP300, PRC1, ITPKB, LRRC59, GPX3, GIMAP1-GIMAP5, TC2N, PPIA, PRDM15, LSM3P5, DDX6, YWHAQ, RBPMS2,
DPYSL5, MYDGF, HELZ, DYNC2I2, RASSF5, VPS13C, ZC3H12D, KLHL24, RIPOR2, PLCL2, PIK3CD, PKM, CLEC14A, FOXP3, PTPRB, CXCR4, ACOT7, RESF1, RBMS1, CEP120, TRIM71, SMG1, DOCK10, PAFAH1B3, KDM2A,
NPR1, TUBB3, C13orf42, TUBB, FYB1, PRELID1, SEMA3G, MEX3C, PNRC1, AP2M1, TMEM63A, SLC12A6, CD7, MLF2, CD37, TUBB2B, CIDEC, IGF1, RGPD6, EPS15, CD93, ABHD12B, SPATA13, RASA3, UBE2S,
PSMA7, SLC7A2, HHLA1, JAK1, CDH5, IQGAP3, LEP, MLLT11, LY75, ATOSA, AGFG1, IL16, XRN1, SCGN, OTUD4, MAN2A1, ARHGAP45, CARMIL2, PDE7A, GDI1, EML4, ATP6AP1, MYCT1, DOCK9, NAB2
